Gene set: Respiratory electron transport
Species: Homo sapiens
Database: Harmonizome dataset Reactome Pathways 2014
Link: http://www.reactome.org/PathwayBrowser/#/R-HSA-611105
Set type: pathway

Genes (76):
COXFA4 COX7B COX18 NDUFB4 SDHA SCO2 NDUFB7 NDUFC1 TACO1 COX20 NDUFS7 NDUFA1 NDUFC2 UQCR10 NDUFB5 NDUFV3 SURF1 NDUFA10 NDUFAB1 ETFB UQCR11 COX5A SDHB COX6B1 NDUFA8
COX4I1 NDUFB8 NDUFB11 COX5B NDUFA3 NDUFB10 NDUFS2 UQCRC1 NDUFV1 UQCRC2 SDHC NDUFA11 NDUFS6 NDUFA13 NDUFB1 NDUFS8 ETFA NDUFB9 UQCRQ CYC1 NDUFA7 COX7C NDUFA2 COX6C CYCS
LRPPRC COX16 NDUFA5 COX6A1 COX19 SCO1 NDUFS5 SDHD NDUFS3 UQCRFS1 NDUFA6 NDUFS4 NDUFA12 ETFDH COX7A2L NDUFS1 NDUFB2 NDUFA9 COX11 NDUFB6 COX14 UQCRB COX8A NDUFB3 NDUFV2
UQCRH
